Organism: Candida albicans SC5314
Source: Gene Ontology annotations
Aspect: molecular function
Evidence codes: IBA biological aspect of ancestor

Genes annotated directly (1):
- CAALFM_C603390WA (uncharacterized protein): enables, IBA

GO term: oxaloacetate transmembrane transporter activity
Enables the transfer of oxaloacetate, the anion of oxobutanedioic acid, from one side of a membrane to the other.
Identifier: GO:0015131
Parent terms: is a C4-dicarboxylate transmembrane transporter activity
